Gene list: Cerebellum
Species: Homo sapiens
Database: Enrichr library Human Gene Atlas
Set type: genes expressed above or below average in a tissue or tissue sample
Resource: http://biogps.org/downloads/

Genes (108):
ALDOC, ATP2B2, ATP6V0A1, BEND3, CA8, CACNA1A, CACNA1G, CADM3, CALB1, CAMKK2, CBLN1, CCDC177, CDC42EP4, CDR1, CDR2L, CGNL1, CLSTN3, CNTRL, COL6A1, CYP26B1, DGKG, DIRAS2, DPF3, EGR4, ELMO2,
EN2, ENSA, EPHA6, EPHB1, ETV1, FAM171B, FAT2, FBXO16, FEM1C, FGF14, FZD7, GABRD, GAS7, GNG13, GRM1, HOMER3, ITPR1, KCNC1, KCNJ12, KCNJ3, KCNJ9, KCNK1, KLHL3, LOC124976, LOC387870,
LRCH1, LRRC37A4P, MAP3K12, MAP6D1, MEGF11, MICAL2, MIR9-1HG, MPP3, MTCL1, MTSS2, NAB2, NDRG2, NEUROD1, NFAM1, NOVA1, NREP, NXPH3, OR5L2, OR8U3, PHACTR1, PIK3R3, PKD1, PLCH2, POLB, PPM1H,
PPP1R17, PVALB, RASGRF1, RNF41, S1PR1, SALL2, SCN2B, SCRT1, SEZ6, SHANK3, SLC1A6, SLC8A2, SPRY2, SSH2, TIAM1, TIMP4, TMC7, TMEM178A, TMEM67, TRIM32, TRPM3, TSHZ1, TYRO3, UNC5D, WWOX,
ZBTB18, ZC3H6, ZFPM2, ZIC1, ZNF385B, ZNF579, ZNF699, ZP2
